# Hepatic Stellate Cells

Organism: Mus musculus
Source: miEAA, miRWalk Organs mature

microRNAs (1):
mmu-miR-132-3p
